microRNA set: respiratory tube development (GO:0030323)
Species: Homo sapiens
Database: miEAA, GO Annotations indirect mature

microRNAs (14):
- hsa-miR-106b-5p
- hsa-miR-107
- hsa-miR-1302
- hsa-miR-17-5p
- hsa-miR-20a-5p
- hsa-miR-20b-5p
- hsa-miR-26b-5p
- hsa-miR-4298
- hsa-miR-4505
- hsa-miR-485-5p
- hsa-miR-519d-3p
- hsa-miR-5787
- hsa-miR-6884-5p
- hsa-miR-93-5p
